Solanum torvum: curated Gene Ontology annotations
Source: UniProt-GOA
Evidence codes: EXP inferred from experiment

pattern recognition receptor activity (molecular function, GO:0038187)
- Ve1 (Leucine-rich repeat-containing N-terminal plant-type domain-containing protein): enables, EXP PMID:26946045
